Organism: Rattus norvegicus
Source: Gene Ontology annotations
Aspect: cellular component
Evidence codes: IDA direct assay; IEA electronic annotation; ISO sequence orthology; ISS sequence or structural similarity

Genes annotated directly (4):
- Hmga1 (high mobility group AT-hook 1): located in, ISS; ISO
- Cdkn2a (cyclin-dependent kinase inhibitor 2A): located in, ISO
- Hmga2 (high mobility group AT-hook 2): located in, ISS; IEA; ISO
- Cbx3 (chromobox 3): located in, IDA PMID:21368868

GO term: senescence-associated heterochromatin focus
A transcriptionally-silent heterochromatin structure present in senescent cells. Contains the condensed chromatin of one chromosome and is enriched for histone modifications. Thought to repress expression of proliferation-promoting genes.
Identifier: GO:0035985
Synonyms: SAHF; senescence-associated heterochromatin foci
Parent terms: is a heterochromatin
